# Cowpox virus CPXV035 protein (gene: CPXV035 CDS)

Organism: Homo sapiens
Source: Enrichr library Virus-Host PPI P-HIPSTer 2020
Set type: human proteins that interact, or are predicted to interact, with a virus or viral protein
Resource: http://phipster.org/

Genes (221):
KBTBD3 ARHGEF4 RCBTB1 ZBTB10 ZBTB39 KBTBD7 ZBTB25 ZBTB16 RCBTB2 KLHL31 CDK2 BTBD1 KLHL8 BACH1 BTBD18 ZBTB38 KLHL6 KLHL4 RAD23B SPOPL EGFR VHLL KLHL36 ZBTB33 KLHL42
IVNS1ABP ABTB1 KIR3DS1 ZBTB7A KLHL22 ZBTB8A SOCS2 SFN GMCL2 KLHL30 VHL BCL6 FBXO11 KLHL2 SMAD3 ZBTB8B MKLN1 KLHL5 APP KCTD5 ARRB2 HSPA4 SLX4 GAN KCTD6
CSNK2A1 ZBTB9 BTBD8 ZBTB24 KCTD10 GSK3B KLHL27 CTNNB1 PRKAA1 ELAVL1 MEGF8 B2M BTBD17 KEAP1 HCFC1 ZBTB20 KLHL3 ESR1 BAG3 FN1 BTBD2 KLHDC8B HSPA8 LZTR1 ATM
KCTD13 KLHL20 ANXA11 KCNRG IBTK ZBTB14 KLHL35 KCTD4 KCTD21 KLHL29 UBB YWHAH ENC1 KLHDC1 YWHAB ISG15 ZBTB12 ZBTB49 KLHL14 KLHL17 KBTBD8 KLHDC3 STAT1 NEDD8 SQSTM1
KLHL34 ZBTB2 ZBTB22 BCL6B BTBD16 BTBD19 SHKBP1 ZBTB17 UBC GRB2 ZBTB43 BTBD6 RABEPK KCNG2 KLHDC8A KLHL25 ZBTB7B EZR NACC2 KLHL7 SANBR SPOP BTBD3 KLHDC2 CCIN
TP53 ITGA4 NACC1 RHOBTB2 EP300 BTBD7 CUL1 HIC1 UBD ATRNL1 KLHL24 MSN ZBTB18 ZBTB40 KLHL23 KCTD17 PSMD1 ZBTB4 ZBTB35 AHCY KBTBD4 YWHAQ KCTD3 ZBTB5 BRCA1
FBXO42 KLHL13 BAG6 HSPA5 HIC2 ZBTB37 ZBTB42 SUMO1 YWHAE SUMO2 ZBTB46 MDM2 SRC SRPK2 ZBTB48 KBTBD11 SOX2 ZBTB44 RHOBTB1 SIRT1 KLHL26 ZBTB1 PFAS GZF1 KBTBD2
KLHL32 KLHL12 BACH2 KLHL15 ZBTB3 BTBD9 YWHAZ VARS1 YWHAG VCAM1 KLHL21 KLHL11 ZBTB7C ZBTB21 KLHL40 ABTB3 FBXW7 LGALS3BP KLHL18 KLHDC10 ZBTB26 ZBTB6 KLHL9 STAT3 CD8A
MYNN KCTD2 DTX3 ZBTB34 KCTD14 FBXO6 KLHL10 KLHL38 PATZ1 TARS1 KBTBD6 SKP2 KLHL41 KBTBD12 KLHL33 ZBTB45 ZBTB47 ASB9 KLHL1 NPM1 ZBTB11
